Gene list: Subiculum, dorsal part, stratum radiatum
Species: Mus musculus (genes given as human orthologs)
Database: Harmonizome dataset Allen Brain Atlas Adult Mouse Brain Tissue Gene Expression Profiles
Set type: tissue
Association: gene-tissue associations by differential expression of gene across tissues
Measurement: gene expression by in situ hybridization

High expression (399):
PABPC5, HEBP1, GPR161, ARHGAP12, TMEM200A, GNAQ, SSTR4, SYT14, RPL15, ZNF260, FCRL1, ERN2, KPNA4, LXN, EXOC6B, SPINK8, KCTD13, NDST3, NBEA, KLK8, STRN4, IQGAP2, RAB8B, GLIS3, CHCHD2,
ST18, BMS1, DUSP4, DLG3, NR3C2, RB1, RAPGEF5, MTMR1, SEC11A, RIPOR1, CACNG8, ETF1, BAG5, PLCB2, BHLHE40, EPHA7, SLIT3, ZFTA, SPTAN1, LACC1, HAGH, PUS7L, HUNK, ZHX1, WIPF2,
ACOT13, DAPK1, SNX25, TRDMT1, ARL15, BRD9, MAD1L1, DNAH9, NSUN7, GRIN2A, ZDHHC23, SEC23IP, LCT, TFDP2, NDST4, EIF3L, NSMCE3, SF3B1, ATP1B1, KCNJ3, BRAF, UBE2E2, ALOX12B, TSPAN13, DSP,
ELP1, CADM2, EPHA6, LYST, KREMEN1, MYLIP, KDM4C, RPS14, TUB, UPK3B, LRATD1, PLPBP, CAMTA2, GPT2, NDUFAF4, GZF1, CACNA2D4, CBLB, LIPK, NARF, LRP1, FBXW11, FIBCD1, NMT1, C17orf67,
PCGF6, CNKSR2, CDC40, PSMA1, JPH1, KLHDC8B, HNRNPK, CHRNA9, MAN1A1, TRPC4, NET1, SCN3B, ZNRF4, ELMO2, CDK12, GANAB, ABI1, SEPTIN9, SLC66A1, FRY, IL1RAP, PIP5K1A, RPS25, MICAL2, THY1,
KLF13, RRAS2, LARP6, TRIAP1, CAMKK1, SIPA1L3, CD5L, PARP1, SPON1, RNF141, TANC1, GTPBP1, ZRANB3, SPRY4, DDX28, CLOCK, CTSA, TLE1, GPC4, SPG21, RNF114, GPD2, MRTFA, CHN1, STXBP5,
NFIB, KANSL1L, BBS10, DDX41, IFT20, DIMT1, KIF1C, YWHAB, PKP2, ZBTB20, TBC1D1, KCNJ6, ATP2B1, MDM4, CLCN2, ARPC2, ITGA7, PLEKHA2, B3GNT1, SERTM1, TAOK1, NFKBIZ, MMD2, HTR4, SNRNP40,
FBXO34, CTTN, KBTBD7, DLG4, ARHGAP39, MLYCD, NEMP1, WDR19, VCF1, NXT2, CTTNBP2NL, BCL11B, SCAI, PLPP6, MMD, UNC5C, ZFPM2, TRIM65, SLC9A2, AKT3, DDHD2, SMYD5, CRLF1, FBXO41, ZDHHC11,
CPOX, DPH1, ARPC1A, SLITRK3, CYS1, STXBP5L, C10orf53, EIF3E, ROCK1, FER, MINDY3, TIMM13, SLC4A7, NHSL1, FAM135B, MATN2, RXFP1, CRIM1, MTR, SAFB2, NUP58, MTMR3, NUDT19, PFN1, PDE4DIP,
DSCAML1, CSTF2T, PDCD1LG2, SVBP, ZDHHC7, TNKS2, GNG10, TRMT44, RHCG, NRP1, ELFN2, SENP3, AASDH, GALNT18, DOCK4, UCHL3, RAP2B, CBR4, DNAJC5B, SHISA6, POLE4, RNF19A, STX6, H1-6, KIAA0232,
HCN1, TDO2, OR5J2, MRO, GABRA5, TST, TOR2A, PHF7, POP1, NEUROD6, MAN2A1, PPFIA2, COX20, SH3BP5, RGS14, NDUFAF8, RLF, ADGRV1, MAPK8IP3, CC2D1B, B9D2, UNC5A, IRAG2, ARCN1, CLDN23,
ZCCHC7, EML3, STAC, ST6GALNAC3, GPBP1, MAP3K2, DCPS, TTC16, DDX42, SND1, SLC24A2, MRPL30, NCOR2, MUSK, MPI, LRP4, SMARCA5, OR8I2, ZC3HAV1, GALNT17, MTDH, UBALD1, HSPA4, NDUFS4, RCHY1,
LRATD2, CELF2, ARF1, ROGDI, CPB1, AFF3, ADCY9, PLPPR4, ZNF382, PDE6C, MYADM, CHRD, ACAP2, TAB2, RASL10A, TLCD2, ZBTB16, ABHD15, PTPRN2, EBP, CACNA1H, AGK, USF1, PSMB5, SEC14L1,
PRDM5, ARPC3, OSBPL6, DGKG, ZEB2, FN1, PIAS2, RTF1, ANXA11, WDR62, TNFAIP6, FNDC4, ABHD17C, PCDHB8, UGT2A1, ORC1, TTC4, ACTG1, SREK1, ITPKA, PRADC1, GSE1, MRPS9, UBE2M, ELK4,
ELFN1, FYCO1, IL1R1, FBXW5, TTC13, FBXO25, NUPR2, COL20A1, RNASE11, SYT7, INTS6, CSNK1A1, PCDH20, LZTR1, UBQLN2, TMEM150C, DVL1, ARL13A, CADPS2, CERS1, YBX3, GMPPB, UGT2B7, ZKSCAN1, MRGPRX1,
TRIT1, BRINP1, ZNF106, DHX33, MUS81, KLHL3, SERPINF2, NCKAP1, SNX15, PRRG1, TMEM74, WASF1, SFSWAP, UBXN1, NSD3, PRRC1, GFER, SEMA6C, PRDM15, MED13, CDH20, LRRTM4, DHRS7B, PIGH

Low expression (363):
NKAIN2, EPPIN-WFDC6, GPR153, ANKRD2, TCEAL7, PIERCE1, SPATA22, SDR9C7, HEXD, SLC12A4, MICAL3, ART3, POPDC2, TAF4B, NCAPG, EHF, ITGA3, CCDC182, ALLC, SNX8, GSTCD, BACE2, CRISP2, PXK, C1orf162,
HFM1, S100A6, OTX1, MRGPRD, FAM174C, ALPK2, PAFAH2, EVA1B, C14orf180, SFRP2, MED22, ERICH6, ERICH1, LOC81691, C1QTNF3, TEX22, CRLS1, VWA5B2, STK31, SLC40A1, GRIA4, HTR7, DTYMK, GABRG1, TBXA2R,
UBE2L6, C16orf95, DPY19L4, MMRN2, CCDC146, DOK7, ABRACL, ADAMTS19, SESN3, GOLGA4, CACNG1, HNF1A, ZNF595, BTG4, NDP, NEGR1, DNAH14, DTNA, STIL, GNG11, TAS2R7, HPCAL1, FGF4, MPZ, DMRTA1,
SGSM1, TGFBR1, SLC16A8, AGPS, MYBPH, MEFV, APOBEC4, ZDHHC19, CENPK, TSPEAR, ZNF580, PLPP4, TEX36, VSIG10L, CDK1, ZNF420, KIAA0513, LOC100132146, IL36R, NAT8, ARL11, OS9, PLAC8L1, GLOD5, CDCA7,
SMO, DDIAS, MORC2, SMIM20, TGM5, TSPAN4, GNPDA2, DOCK5, ESYT3, RUFY4, RNASE6, ERP27, SF3A1, LRRC26, ARHGDIG, TMCC2, MYO1G, SFMBT2, CDKN2A, ETNPPL, TMCO5A, AXDND1, CUX2, SLBP, UGT2B17,
DUSP2, GEN1, DNAAF2, PCSK1N, INSIG1, CPA6, CCR3, HHATL, CRABP1, EPO, ZNF394, NR1H3, TTC34, CD274, LRRIQ4, DBH, GPR174, SH2B2, LAS1L, KRT7, IRGM, CLCN5, ZNF217, STAT2, ENGASE,
MYH14, POLD4, CNR2, IGSF6, RTL8B, RIMS2, ARTN, C4orf33, NAALAD2, ALG14, PRPF4, SPOCK1, PIGV, CCR7, EN2, MRPL51, PAX8, PLEKHF1, CYTIP, MID1, MCM9, METTL24, STEAP1, CORO2A, IL1A,
CORIN, MOB3B, GARIN2, EPHX3, ZBP1, OSBPL1A, CDYL, PLIN1, SELENOV, NKAIN3, ITGA2B, BAHCC1, SACK1E, RRAD, CLDN7, NPHS2, GSR, TBX15, ADAMTS16, SYT6, EIF2B3, MMP27, GPR68, SPG7, OR7C1,
ZNF551, TMEM242, NUDT15, TMEM163, SPDEF, PLBD1, NRG2, OMG, UCN3, EPM2A, MYH3, CIMAP1A, PCYT1B, GBP3, MEGF11, EFR3B, CABCOCO1, TAGLN3, MAGEL2, LGR5, TRMT10A, SLC12A3, EPHA8, MYBL1, DACH2,
C1orf146, SPINDOC, TSPAN32, ZNF618, PLEKHB2, SPRYD4, SAMD3, SYNC, PLCH1, RRM1, MMS22L, WDR72, FLT3LG, ITGB4, ADGRG2, CBLN4, COL24A1, ANGPTL2, IGSF21, CHST10, E2F3, CDHR2, TTLL1, GPAT2, FGF14,
TMEM121, FAAP20, ZDHHC1, CARNS1, SRXN1, ASB10, ADAM7, GTF2IRD1, TBPL2, STMN3, IDO1, CPXCR1, TLR8, TNN, BRPF3, CSDC2, THADA, ASCL2, GPR143, PTGR1, ZIC4, ACSL5, ZCCHC4, AP1M2, ALKBH1,
FKBP6, PRUNE2, HUS1B, OTOF, CMTM7, CCDC81, MAP2K3, PEBP4, TNFAIP3, LIPT1, ZNF454, CAVIN1, CA3, TAS2R41, EXPH5, PPM1J, IL7, GABRQ, MEPE, HIBCH, MYO10, UBE2E1, LCA5L, GDF5, CCT8L2,
DEPTOR, RAD9B, CDCP1, AP3S2, EEF1D, MGAT5, ADGRF3, RNF168, RND1, TUBA1B, CALML5, IFNLR1, NPFFR2, UPP2, IER3, MAD2L1BP, TMC1, CRYBB1, OGFOD3, ACOT8, CHML, OR4K2, LAPTM5, SPACA7, ZNF518A,
INSRR, FERMT3, SNX22, ERICH3, MBIP, CD302, KGD4, PAG1, GLI2, ANO6, PSAPL1, HAPLN2, S100G, IFT74, HAUS4, TRDN, APLF, PDE6D, SPEM1, PPWD1, GPR61, FADS3, KBTBD11, FHOD3, GNPNAT1,
ABCA7, PDE6B, RNF128, MRPL13, MAGEA11, IQCH, SLC35A4, MVD, PHEX, MAPK6, DSC2, PTCHD1, ALX1
